gon_herm_dtc_A
Caenorhabditis elegans, WormBase anatomy annotations

Anterior distal tip cell, inhibit meiosis in neighbouring germ cells, lead gonad during morphogenesis, herm gonad

Identifier: WBbt:0004520
Parent terms: is a hermaphrodite distal tip cell; part of anterior gonad arm

Genes expressed here (112):
- aak-2 (5'-AMP-activated protein kinase catalytic subunit alpha-2): WBPaper00031692
- agr-1 (Agrin): WBPaper00030960
- air-1 (Aurora kinase): WBPaper00003325
- alg-1 (Protein argonaute-1): WBPaper00034755
- ant-1.1 (ADP/ATP translocase): WBPaper00031899
- ari-1.1 (E3 ubiquitin-protein ligase ari-1.1): WBPaper00027075
- B0507.1 (EB domain-containing protein): WBPaper00033118 | enriched, WBPaper00065841
- baz-2 (Bromodomain adjacent to zinc finger domain protein 2): WBPaper00003499; WBPaper00003997
- blmp-1 (B lymphocyte-induced maturation protein 1 homolog): WBPaper00029055 | enriched, WBPaper00065841
- cacn-1 (Splicing factor Cactin): WBPaper00035978
- cam-1 (Tyrosine-protein kinase receptor cam-1): uncertain, WBPaper00003851
- cca-1 (Voltage-dependent T-type calcium channel subunit alpha): WBPaper00025210
- cdh-4 (Cadherin-4): WBPaper00006525; WBPaper00031584
- ced-10 (Ras-related protein ced-10): WBPaper00005004
- chn-1 (E3 ubiquitin-protein ligase CHIP): WBPaper00006537
- cki-1 (Cyclin-dependent kinase inhibitor 1): WBPaper00003201
- coh-1 (Rad21/Rec8-like protein C-terminal eukaryotic domain-containing protein;Rad21_Rec8 domain-containing protein): WBPaper00004722
- crml-1 (CARMIL pleckstrin homology domain-containing protein): WBPaper00032941
- csk-1 (Serine-threonine/tyrosine-protein kinase catalytic domain-containing protein;Tyrosine-protein kinase csk-1): WBPaper00005681
- daf-1 (Cell surface receptor daf-1): WBPaper00004282
- daf-12 (Nuclear hormone receptor HR3;Nuclear hormone receptor family member daf-12): WBPaper00004181
- daf-15 (Raptor N-terminal CASPase-like domain-containing protein): WBPaper00024450
- daf-16 (Forkhead box protein O): uncertain, WBPaper00029055
- daf-3 (Smad protein daf-3): WBPaper00002915
- daf-5 (Ski protein homolog): WBPaper00006391
- daf-8 (Smad protein daf-8): WBPaper00035610
- dgn-1 (Dystroglycan 1): WBPaper00027321 | enriched, WBPaper00065841
- din-1 (Daf-12-interacting protein 1): WBPaper00024451
- dre-1 (F-box domain-containing protein;F-box protein dre-1): WBPaper00029151
- dsh-2 (DiSHevelled related): WBPaper00025200
- ect-2 (Protein ECT2): WBPaper00026774; WBPaper00034665
- egl-36 (Potassium voltage-gated channel protein egl-36): WBPaper00002849; WBPaper00002851 | enriched, WBPaper00065841
- egrh-1 (Early growth response factor homolog 1): WBPaper00037082
- elt-3 (Transcription factor elt-3): WBPaper00029055
- ergi-2 (Endoplasmic reticulum-Golgi intermediate compartment protein 2): WBPaper00027104
- evl-20 (ADP-ribosylation factor-like protein 2): WBPaper00005256
- exc-9 (Cysteine-rich protein 1): WBPaper00031650 | enriched, WBPaper00065841
- F08D12.7 (T20D4.11-like domain-containing protein): WBPaper00027104
- F08G12.1 (Rab-like protein 6): WBPaper00030839
- fax-1 (Nuclear hormone receptor family member fax-1): WBPaper00003941; WBPaper00026828 | enriched, WBPaper00065841
- fli-1 (Protein flightless-1 homolog): WBPaper00030927
- gem-1 (MFS domain-containing protein): WBPaper00032439
- gly-18 (GLYcosylation related): WBPaper00005030
- gpa-15 (Guanine nucleotide-binding protein alpha-15 subunit): WBPaper00003465
- him-4 (EGF-like domain-containing protein;Ig-like domain-containing protein): WBPaper00004627
- hlh-12 (Helix-loop-helix protein hlh-12): WBPaper00030804 | enriched, WBPaper00065841
- hlh-2 (Helix-loop-helix protein hlh-2): WBPaper00002826; WBPaper00024330; WBPaper00033102 | enriched, WBPaper00065841
- hst-2 (Heparan sulfate 2-O-sulfotransferase hst-2): WBPaper00024916
- inx-19 (Innexin-19): WBPaper00034741
- K10C3.4 (Transmembrane protein 98): WBPaper00032230
- kcc-1 (K+/Cl-Cotransporter;Solute carrier family 12 member 6): WBPaper00035082
- kcc-2 (K+/Cl-Cotransporter): WBPaper00035082
- lag-2 (Protein lag-2): WBPaper00002046; WBPaper00002299; WBPaper00005116; 1 more | enriched, WBPaper00065841
- let-60 (Ras protein let-60): WBPaper00003049
- lin-13 (Zinc finger protein lin-13): WBPaper00004202
- lin-25 (Protein lin-25): WBPaper00003330
- lrk-1 (Leucine-rich repeat serine/threonine-protein kinase 1): WBPaper00032949
- lsm-6 (U6 snRNA-associated Sm-like protein LSm6): WBPaper00006281
- madf-11 (MADF domain-containing protein): WBPaper00006194
- mboa-7 (Membrane-bound acylglycerophosphatidylinositol O-acyltransferase mboa-7): WBPaper00031342
- mett-10 (U6 small nuclear RNA (adenine-(43)-N(6))-methyltransferase): WBPaper00034719
- mig-2 (Ras-related C3 botulinum toxin substrate 1;Signal recognition particle protein): WBPaper00002878
- mig-22 (Chondroitin sulfate synthase mig-22): WBPaper00024879; WBPaper00028501
- mig-5 (Segment polarity protein dishevelled homolog mig-5): WBPaper00028396
- mig-6 (Papilin): WBPaper00006525; WBPaper00028783; WBPaper00033006 | enriched, WBPaper00065841
- mir-241 (ncRNA): WBPaper00026781
- mtm-1 (Phosphatidylinositol-3,5-bisphosphate 3-phosphatase mtm-1): WBPaper00035284
- nab-1 (Neurabin-1): WBPaper00026667; WBPaper00028874
- nid-1 (Nidogen): WBPaper00003979; WBPaper00004414 | enriched, WBPaper00065841
- ost-1 (Kazal-like domain-containing protein;SPARC): WBPaper00006525; WBPaper00005281 | enriched, WBPaper00065841
- otub-1 (Ubiquitin thioesterase otubain-like): WBPaper00030839
- pak-1 (Serine/threonine-protein kinase pak-1): WBPaper00003060
- pat-2 (Integrin alpha pat-2): WBPaper00030828
- pat-4 (Integrin-linked protein kinase homolog pat-4): WBPaper00005261
- pcm-1 (Protein-L-isoaspartate O-methyltransferase): WBPaper00032321
- pha-4 (Defective pharyngeal development protein 4): WBPaper00041419; WBPaper00003068 | enriched, WBPaper00065841
- pink-1 (Serine/threonine-protein kinase pink-1, mitochondrial): WBPaper00032949
- ppk-1 (PIPK domain-containing protein): WBPaper00029345; WBPaper00031242
- pxf-1 (Rap guanine nucleotide exchange factor;Rap guanine nucleotide exchange factor 2): WBPaper00024891
- R02E4.1 (uncharacterized protein): WBPaper00027104
- rack-1 (Small ribosomal subunit protein RACK1): WBPaper00037834
- rnf-121 (E3 ubiquitin ligase rnf-121): WBPaper00036076
- rpm-1 (E3 ubiquitin-protein ligase rpm-1): WBPaper00004147
- sel-10 (F-box/WD repeat-containing protein sel-10): WBPaper00030844
- set-2 (Histone-lysine N-methyltransferase set-2): WBPaper00032309
- seu-1 (Protein seu-1): WBPaper00030970
- sex-1 (Steroid hormone receptor family member cnr14): WBPaper00029055 | enriched, WBPaper00065841
- smo-1 (Small ubiquitin-related modifier): WBPaper00024467
- smp-1 (Sema domain-containing protein;Semaphorin-1A): WBPaper00005258 | enriched, WBPaper00065841
- sqv-7 (UDP-sugar transporter sqv-7): WBPaper00005540
- src-1 (Tyrosine protein-kinase src-1): WBPaper00005681; WBPaper00026923
- tat-3 (Phospholipid-transporting ATPase): WBPaper00031317
- tbc-3 (Rab-GAP TBC domain-containing protein): WBPaper00031898
- ten-1 (EGF-like domain-containing protein;Teneurin-1;Tox-GHH domain-containing protein): WBPaper00025239 | enriched, WBPaper00065841
- trak-1 (HAP1 N-terminal domain-containing protein): WBPaper00031987
- ubq-2 (Ubiquitin): WBPaper00002284
- unc-40 (Netrin receptor unc-40): WBPaper00002571
- unc-5 (Netrin receptor unc-5): WBPaper00003924; WBPaper00005582
- unc-50 (Protein unc-50): WBPaper00031010
- unc-53 (Adapter protein unc-53;Calponin-homology (CH) domain-containing protein): WBPaper00005353
- unc-59 (Septin): WBPaper00006087 | enriched, WBPaper00065841
- unc-61 (Septin;Septin-type G domain-containing protein): WBPaper00006087 | enriched, WBPaper00065841
- unc-64 (Syntaxin-1A homolog): WBPaper00003101
- unc-73 (CRAL-TRIO domain-containing protein;DH domain-containing protein;Rho guanine nucleotide exchange factor 26;Triple functional domain protein): WBPaper00003027; WBPaper00026785; WBPaper00034665
- unc-80 (Protein unc-80): WBPaper00031000
- vab-3 (Paired box protein 6 homolog): WBPaper00029055; WBPaper00031561
- wdr-5.1 (WD repeat-containing protein wdr-5.1): WBPaper00032309
- wrk-1 (Ig-like domain-containing protein): WBPaper00028566; WBPaper00033047
- wrt-3 (Warthog protein 3): WBPaper00003717
- xnp-1 (Transcriptional regulator ATRX homolog): WBPaper00024322
- zfp-2 (Zinc finger protein zfp-2): WBPaper00029055; WBPaper00029258
- ztf-16 (Zinc finger protein ztf-16): WBPaper00035549

Genes expressed here: WBPaper00006525 (63):
mai-2, rab-1, pars-2, pde-2, vig-1, tbc-11, ampd-1, hsp-4, snb-1, nmy-2, nonu-1, pptr-1, nhr-20, rpl-32, ntfc-1, moc-1, F33H2.3, rpl-24, F53E4.1, pdhb-1, let-418, W01A11.1, vps-52, uaf-2, siah-1,
wdr-23, erd-2.1, ntl-2.1, imph-1, rer-1, rpl-34, ddx-17, lnkn-1, klp-20, T10B11.6, enol-1, nhr-112, lat-1, C23H4.6, ttc-7, tre-2, T24H10.1, Y54F10AL.1, R12E2.13, sftb-2, W08F4.3, ppk-2, frm-4, stn-1, sel-9,
snr-5, tmed-10, gid-1, pqbp-1.1, R07E5.7, cfim-2, vps-37, isp-1, ife-4, Y41D4A.4, nduf-9, rsp-8, arf-1

Genes expressed here: WBPaper00006525 | enriched, WBPaper00065841 (4):
- D2045.9 (Glycosyltransferase 25 family member)
- mct-6 (Major facilitator superfamily (MFS) profile domain-containing protein)
- let-2 (Collagen alpha-2(IV) chain)
- exc-6 (Excretory canal abnormal protein 6)

Genes expressed here: WBPaper00032329 (10):
let-7 lin-4 mir-237 mir-247 mir-359 mir-53 mir-71 mir-785 mir-797 mir-80

Genes expressed here: WBPaper00034665 (5):
- ced-5 (Dedicator of cytokinesis protein 1)
- cgef-1 (DH domain-containing protein)
- ephx-1 (SH2 domain-containing protein)
- pix-1 (SH3 domain-containing protein)
- tag-77 (FYVE, RhoGEF and PH domain-containing protein tag-77)

Genes expressed here: enriched, WBPaper00065841 (178):
aak-1, abu-11, afd-1, apx-1, asm-1, B0198.3, B0403.3, B0545.4, best-15, C04B4.1, C05A9.2, C05B5.17, C05C9.3, C09F9.7, C10A4.3, C11D2.3, C15C8.7, C18E3.3, C29F9.6, C34B2.9, C34F6.11, C34F6.5, C35D10.3, C36B7.4, C40A11.3,
C40A11.4, C43F9.5, C44B12.3, C44H9.6, C45E1.5, C46C11.4, C47D12.5, C47E12.12, C48B4.8, C53C11.2, C54F6.3, C56C10.9, calu-1, cank-26, catp-5, cest-7, ckb-3, clec-52, cng-1, cup-16, cyn-17, cyp-34A6, D1054.19, D1054.8, D1054.9,
D2045.7, eat-20, ebax-1, efl-3, EGAP1.5, emb-9, ent-2, epi-1, F09D12.2, F14H12.17, F14H12.8, F15D4.5, F19B10.10, F21D9.1, F22H10.6, F35D11.1, F35E12.10, F40F8.5, F43G6.4, F44D12.10, F45E1.5, F47B3.7, F49E2.2, F53F10.1, F55D12.5,
F55F3.4, F56D6.17, fbxa-154, fbxb-88, fkb-4, fkb-5, flp-10, glna-1, got-1.1, gst-3, gtnt-28, H05L14.2, H05L14.3, hpo-28, inx-3, inx-8, inx-9, ipla-5, ipmk-1, K02E10.7, K03B8.6, K05F1.10, K08C7.7, K09E9.7, kel-1,
kin-36, kri-1, lam-1, lam-2, lam-3, let-268, lev-9, lgc-27, lin-32, linc-12, linc-16, linc-42, linc-68, lron-2, M01G12.14, M02D8.2, M03B6.1, meic-1, mig-21, moc-5, mom-1, nas-39, nfya-2, nhx-4, parg-2,
pgp-5, phy-2, pqn-42, pqn-8, R03E9.2, R07E3.7, R12A1.3, R160.3, rad-51, rap-1, rpr-1, rrf-2, skpo-1, spp-8, srab-5, ssq-1, ssq-2, strl-1, T02C5.1, T02E1.8, T04A6.2, T07C4.3, T08A9.13, T13C2.3, T16G12.12,
T21B4.15, T22H2.4, T23D8.3, test-1, tmed-13, tmem-135, trx-5, twk-1, ugt-24, unc-132, unc-83, vab-19, W03G11.4, W03G9.9, W04A8.4, Y116A8B.1, Y17D7C.6, Y47G6A.31, Y47H10A.4, Y48G1BM.6, Y58A7A.4, Y59E1B.1, Y6B3B.1, Y71H2AM.12, Y73F8A.26,
Y82E9BR.17, zag-1, ZK1086.2
